# combined oxidative phosphorylation deficiency 42

Organism: Xenopus laevis
Source: Alliance of Genome Resources disease annotations
Evidence codes: IEA electronic annotation

A combined oxidative phosphorylation deficiency that has material basis in homozygous or compound heterozygous mutation in the GATC gene on chromosome 12q24.31.

Associated genes (1):
- gatc.L (glutamyl-tRNA(Gln) amidotransferase, subunit C L homeolog): implicated via orthology, IEA based on GATC (Hsa)

Identifier: DOID:0112118
Synonyms: COXPD42
Parent terms: is a autosomal recessive disease; is a combined oxidative phosphorylation deficiency
